positive regulation of nik/nf-kappab signaling
Homo sapiens, Harmonizome dataset GO Biological Process Annotations

Any process that activates or increases the frequency, rate or extent of NIK/NF-kappaB signaling. (Gene Ontology, GO_1901224)

Link: http://amigo.geneontology.org/amigo/term/GO:1901224
Set type: biological process
Association: gene-biological process associations from curated gene annotations
Measurement: association by literature curation

Genes (23):
AGT, CARD10, CARD14, CHI3L1, COPS8, EIF2AK2, IKBKG, IRAK1, MALT1, MAP3K7, MAS1, RC3H1, RC3H2, SASH1, TLR3, TLR6, TNFRSF10A, TNFRSF10B, TNFSF15, TRAF2, TRAF4, TRAF6, ZFP91
